resistance to chemicals: decreased (nonyl phenoxypolyethoxylethanol)
Saccharomyces cerevisiae S288C, Saccharomyces Genome Database phenotype annotations

Parent terms: is a resistance to chemicals: decreased

Genes whose perturbation gives this phenotype (1):
- PDR5 (ATP-binding cassette multidrug transporter PDR5): null, classical genetics PMID:17881724
